# Hypoglycemia

Organism: Homo sapiens
Source: Harmonizome dataset DISEASES Curated Gene-Disease Association Evidence Scores 2025
Set type: disease
Association: gene-disease associations by integrating evidence from manual literature curation
Measurement: association by literature curation

Genes (9):
KCNJ11 SLC16A1 GLUD1 ABCC8 HNF4A UCP2 HNF1A HADH GCK
